Curated Gene Ontology annotations of one organism
Evidence codes: ISS sequence or structural similarity

mitochondrial inner membrane (cellular component, GO:0005743)
- MT-CO3 (Cytochrome c oxidase subunit 3): located in, ISS

respiratory chain complex IV (cellular component, GO:0045277)
- MT-CO3: part of, ISS

respiratory chain complex IV assembly (biological process, GO:0008535)
- MT-CO3: involved in, ISS

cytochrome-c oxidase activity (molecular function, GO:0004129)
- MT-CO3: enables, ISS

Organism: Gazella cuvieri
